Organism: Homo sapiens
Source: ChEA3 tissue library, adipose
Content: genes co-expressed with the factor in samples of this tissue

Co-expressed genes (300):
ZNF320, FBXO48, GCM1, NPFFR1, CNR2, KCNJ5, KCNJ2, PCDH17, SLC25A45, PDGFA, CRIPT, RP11-113I24.1, DLX6, SLFN13, IBA57, CNNM2, ZDHHC2, AHDC1, CLEC12A, SNRPD1, MEMO1, CTSLP2, RP5-994D16.11, AMER3, AC073055.2,
ONECUT2, SYT14, ASB15, CYP1A2, ANKS1B, ADH6, MOGAT3, IL5RA, TRIM41, SKIDA1, DSTYK, RP11-480O10.2, FAM76A, RP11-617J18.1, RUNX3, HEPACAM, RP11-354K4.1, RP11-350G24.2, CPEB1, EPPK1, LRRC4C, CDH7, PRRG3, RP11-334E6.2, OCLN,
FAM110B, RP11-503N18.5, SLC17A8, RBM23, KIAA1210, RP11-93O17.2, RIPPLY3, ZNF570, LIPH, CCNI2, CTD-2369P2.10, TOX4, PCNX2, GCNT4, PAX1, RPS2P45, RP11-229P13.2, NOX4, RPSAP48, LLNLF-187D8.1, PPARA, CACNG2, SHOX, RP11-473P24.2, RND2,
LRRC69, PRLHR, CELF4, GABBR2, HMGN1P14, OSBPL6, PLCE1, MARVELD3, CAMK2B, RP11-628J14.1, EEF1A1P14, KLLN, SLC3A1, PAK3, GJD2, RPS3AP46, PCDHA5, TNFRSF13C, SPATA17, FAM234B, GINS4, EYA1, HINFP, ZNF578, PITX1,
TMPRSS3, ZNF100, RAD52, RP4-569D19.5, UBTFL9, GRM3, SLITRK5, CNKSR2, PCDHB9, SRCIN1, CD47, NPAS3, SENP2, ZNF527, RAD51C, NUDT6, DNMT3A, WDR31, GPR85, PDZD7, ERCC4, GPR35, CEP41, MS4A10, BTBD7P1,
MPZL3, ZNF66, SPATA4, AL513523.1, AL513523.2, AC000367.1, KPNB1, ZNF70, APOBEC3D, PCDHB1, SLC15A1, GDPGP1, RALYL, KXD1, RIC3, COA6, WDR43, SLC25A48, ZNF284, PRRT2, ARID3A, TBR1, PARD6B, AFMID, RP11-43P5.1,
RAB12, SYT12, AC091493.1, HNF1B, STRIP2, ZNF414, COMMD4, ACVR2B, CDC42SE1, ZNF652, TRIM72, WDR36, SDC3, SLC35F1, FANK1, SPP2, FGF18, ANK3, ATP1B2, BCDIN3D, RP11-38O23.4, MYOG, PIGX, BMPR1B, GPM6A,
TFAP2C, PAX5, CPNE5, CTD-2062F14.2, EGLN3, HAUS5, ZNF268, PXMP4, SRSF6, ZNF506, RPGRIP1, PGBD4, CELF5, CHST5, SYT5, U2AF1L4, KICS2, KAT7, DLL4, DCAF10, ZNF280B, SHISA2, SLC41A2, FAM184B, KCNJ3,
SPECC1, MIR1915HG, GBP1P1, TIAL1, MTHFD2P1, ELAVL3, ALG14, ACSL6, KBTBD7, CFAP157, H4C15, GRIN2A, GBA1LP, PPM1N, SUZ12P1, FAM110D, NCALD, KCNMB4, PCSK6, MYO15A, TESK2, CYCSP35, TIMM50, NTNG1, SRGAP1,
USP49, C16orf54, BTBD9, ZSWIM1, WNT3, KCNMB1, TRIM59, TBX5, C3orf70, RSRC1, ZNF688, B3GAT2, DCLRE1C, KSR2, VENTXP4, LRRC37A, KB-67B5.12, RPL3P8, RP11-832N8.1, PARP4P2, NMD3, MIXL1, CSTL1, SLC60A2P1, GAPDHP2,
AL353662.1, ZBTB20, GAPDHP33, RP11-217O12.1, RPL7AP64, AIPL1, PTGIR, LANCL3, SERPINE3, EIF3LP2, STK31, ZNF286B, TNFSF13B, EMX2, UTS2, KAT8, RP11-124D2.7, RP11-196I18.3, ZNF836, CSMD1, GAD2, PPIL6, MRPS23, CCR4, SLC30A7,
RP11-110J1.2, SLC14A1, MIMS1, FTLP3, RTEL1P1, INTS6, PIGR, MYO3B, FGF8, ZSCAN12P1, CCDC9B, METTL2A, CACNA1A, MMACHC, NAPG, C10orf95, SERINC4, SLX4IP, NSUN6, PPIAL4G, NT5DC3, RNASEH2B, CDKL1, NINL, GPATCH2

Transcription factor: NEUROD2 (neuronal differentiation 2)
